Organism: Gallus gallus
Source: Gene Ontology annotations
Aspect: cellular component
Evidence codes: IEA electronic annotation

Genes annotated directly (2):
- GLI1 (GLI family zinc finger 1): part of, IEA
- GLI3 (GLI family zinc finger 3): part of, IEA

GO term: GLI-SUFU complex
A protein repressing GLI's transcription factor activity when SMO signaling is inactive. Upon ligand binding to the upstream receptor PTC (Patched) GLI dissociates from SUFU and activates transcription of hedgehog-target genes. In mammals it consists of SUFU and one of the GLI family proteins.
Identifier: GO:1990788
Parent terms: is a protein-containing complex; part of cytosol
